Organism: Rattus norvegicus
Source: Gene Ontology annotations
Aspect: biological process
Evidence codes: ISO sequence orthology

Genes annotated directly (1):
- Plau (plasminogen activator, urokinase): involved in, ISO

Further genes annotated to more specific terms (5):
Apod Efemp2 Pcsk5 Prkcz Serpine1

GO term: regulation of smooth muscle cell-matrix adhesion
Any process that modulates the frequency, rate or extent of smooth muscle cell-matrix adhesion.
Identifier: GO:2000097
Parent terms: is a regulation of cell-matrix adhesion
Regulates: regulates smooth muscle cell-matrix adhesion
Child terms with annotated genes: positive regulation of smooth muscle cell-matrix adhesion (3); negative regulation of smooth muscle cell-matrix adhesion (2)
